Set: ctbp
Species: Homo sapiens
Database: Harmonizome dataset GeneRIF Biological Term Annotations
Set type: biological term
Association: gene-biological term associations from literature-supported statements describing functions of genes
Measurement: association by literature curation

Genes (35):
- BCL3 (BCL3 transcription coactivator)
- BCL6 (BCL6 transcription repressor)
- BRCA1 (BRCA1 DNA repair associated)
- CBX4 (chromobox 4)
- CDH1 (cadherin 1)
- CDKN2A (cyclin dependent kinase inhibitor 2A)
- CREBBP (CREB binding lysine acetyltransferase)
- CTBP1 (C-terminal binding protein 1)
- CTBP2 (C-terminal binding protein 2)
- CYP17A1 (cytochrome P450 family 17 subfamily A member 1)
- E2F1 (E2F transcription factor 1)
- E2F7 (E2F transcription factor 7)
- EP300 (EP300 lysine acetyltransferase)
- HDGF (heparin binding growth factor)
- HIC1 (HIC ZBTB transcriptional repressor 1)
- HIPK2 (homeodomain interacting protein kinase 2)
- IKZF1 (IKAROS family zinc finger 1)
- KDM1A (lysine demethylase 1A)
- KLF3 (KLF transcription factor 3)
- NEUROD1 (neuronal differentiation 1)
- PARP1 (poly(ADP-ribose) polymerase 1)
- PNN (pinin, desmosome associated protein)
- RBBP8 (RB binding protein 8, endonuclease)
- RUNX1 (RUNX family transcription factor 1)
- SIRT1 (sirtuin 1)
- SMAD6 (SMAD family member 6)
- SMYD1 (SET and MYND domain containing 1)
- SNAI1P1 (snail family zinc finger 1 pseudogene 1)
- TERC (telomerase RNA component)
- TERT (telomerase reverse transcriptase)
- TP53 (tumor protein p53)
- ZEB1 (zinc finger E-box binding homeobox 1)
- ZEB2 (zinc finger E-box binding homeobox 2)
- ZFPM2 (zinc finger protein, FOG family member 2)
- ZNF217 (zinc finger protein 217)
